GO term: interleukin-6 receptor activity
Species: Macaca mulatta
Database: Gene Ontology annotations
Description: Combining with interleukin-6 and transmitting the signal from one side of the membrane to the other to initiate a change in cell activity.
Identifier: GO:0004915
Synonyms: IL-6 receptor activity; IL-6R
Parent terms: is a cytokine receptor activity
Aspect: molecular function
Evidence codes: IBA biological aspect of ancestor; IEA electronic annotation

Genes annotated directly (2):
- IL6R (interleukin 6 receptor): enables, IBA | contributes to, IEA
- IL6ST (interleukin 6 cytokine family signal transducer): contributes to, IEA; IBA
